Organism: Mus musculus
Source: Mouse Genome Informatics, Mammalian Phenotype annotations of single-gene genotypes

Genes whose perturbation gives this phenotype (8):
- Atp2b2 (ATPase, Ca++ transporting, plasma membrane 2): Atp2b2<dfw>/Atp2b2<+> PMID:11124466
- Cdh23 (cadherin related 23 (otocadherin)): Cdh23<v>/Cdh23<+> PMID:14648237
- Chrna9 (cholinergic receptor, nicotinic, alpha polypeptide 9): Chrna9<tm1Bedv>/Chrna9<tm1Bedv> PMID:10402196
- Fgfr1 (fibroblast growth factor receptor 1): Fgfr1<Hspy>/Fgfr1<+> PMID:15630379
- Klhl18 (kelch-like 18): Klhl18<lowf>/Klhl18<lowf> PMID:34597341
- Myo7a (myosin VIIA): Myo7a<4626SB>/Myo7a<+> PMID:14648237
- Otoa (otoancorin): Otoa<tm1Gpr>/Otoa<tm1Gpr> PMID:23129639
- Thrb (thyroid hormone receptor beta): Thrb<tm1Df>/Thrb<tm1Df> PMID:19244534

Further genes annotated to more specific terms (18):
Bsn, Chd7, Emx2, Eps8l2, Espn, Grxcr1, hb, Mir96, Myo6, Nfkb1, Otos, Slc17a8, Slc26a5, Sox2, Tecta, Tectb, Tfap2a, Whrn

Phenotype: abnormal cochlear nerve compound action potential
anomaly in the combined potentials resulting from activation of the auditory division of the eighth cranial nerve; these potentials represent the summed activity of multiple cochlear afferent fibers discharging synchronously and thus assess the combined functional state of OHCs, IHCs, and their primary afferent innervation
Identifier: MP:0004415
Parent terms: is a abnormal action potential; is a abnormal hearing electrophysiology
Child terms with annotated genes: absent cochlear nerve compound action potential (7); decreased cochlear nerve compound action potential (13); increased cochlear nerve compound action potential (3)
